Organism: Arabidopsis thaliana
Source: Gene Ontology annotations
Aspect: molecular function
Evidence codes: IEA electronic annotation

Genes annotated directly: enables, IEA (6):
NRPA2, NRPB2, NRPC2, NRPD2A, NRPD2B, rpoB

GO term: ribonucleoside binding
Binding to a ribonucleoside, a compound consisting of a purine or pyrimidine nitrogenous base linked to ribose.
Identifier: GO:0032549
Parent terms: is a nucleoside binding
